microRNA set: mir-490
Organism: Rattus norvegicus
Source: miEAA, miRBase Family precursor

microRNAs (1):
- rno-mir-490
